autosomal dominant hypocalcemia 2
Caenorhabditis elegans, Alliance of Genome Resources disease annotations

An autosomal dominant hypocalcemia that has material basis in heterozygous mutation in the G protein subunit alpha 11 gene (GNA11) on chromosome 19p13.

Identifier: DOID:0090108
Synonyms: HYPOC2
Parent terms: is a autosomal dominant hypocalcemia
Evidence codes: IEA electronic annotation

Associated genes (1):
- egl-30 (Guanine nucleotide-binding protein subunit alpha): implicated via orthology, IEA based on GNA11 (Hsa), Gna11 (Mmu)
